REST (RE1 silencing transcription factor) (part 4 of 5)
Homo sapiens, TFLink, small- and large-scale evidence

Targets, continued:
PHKG2, PHLDA1, PHLDA2, PHLDA3, PHLDB1, PHLDB2, PHLDB3, PHLPP1, PHLPP2, PHOSPHO1, PHOSPHO2, PHOX2A, PHOX2B, PHPT1, PHRF1, PHTF1, PHTF2, PHYH, PHYHD1, PHYHIP, PHYHIPL, PHYKPL, PI15, PI16, PI3,
PI4K2A, PI4K2B, PI4KA, PI4KB, PIANP, PIAS1, PIAS2, PIAS3, PIAS4, PIBF1, PICALM, PICK1, PID1, PIDD1, PIERCE1, PIERCE2, PIEZO1, PIEZO2, PIF1, PIGA, PIGB, PIGBOS1, PIGC, PIGF, PIGG,
PIGH, PIGK, PIGL, PIGM, PIGN, PIGO, PIGP, PIGQ, PIGR, PIGS, PIGT, PIGU, PIGV, PIGW, PIGX, PIGY, PIGZ, PIH1D1, PIH1D2, PIK3AP1, PIK3C2A, PIK3C2B, PIK3C2G, PIK3C3, PIK3CA,
PIK3CB, PIK3CD, PIK3CG, PIK3IP1, PIK3R1, PIK3R2, PIK3R3, PIK3R4, PIK3R5, PIK3R6, PIKFYVE, PILRA, PIM1, PIM2, PIM3, PIMREG, PIN1, PIN4, PINK1, PINLYP, PINX1, PIP4K2A, PIP4K2B, PIP4K2C, PIP4P1,
PIP4P2, PIP5K1A, PIP5K1B, PIP5K1C, PIP5KL1, PIPOX, PIR, PISD, PITHD1, PITPNA, PITPNB, PITPNC1, PITPNM1, PITPNM2, PITPNM3, PITRM1, PITX1, PITX3, PIWIL2, PIWIL3, PIWIL4, PJA1, PJA2, PJVK, PKD1,
PKD1L2, PKD2, PKD2L2, PKDCC, PKHD1, PKHD1L1, PKIA, PKIB, PKIG, PKLR, PKM, PKMYT1, PKN1, PKN2, PKN3, PKNOX1, PKNOX2, PKP1, PKP2, PKP3, PKP4, PLA1A, PLA2G12A, PLA2G12B, PLA2G15,
PLA2G2A, PLA2G2E, PLA2G4A, PLA2G4B, PLA2G4C, PLA2G4D, PLA2G4F, PLA2G6, PLA2R1, PLAA, PLAAT1, PLAAT2, PLAAT3, PLAAT5, PLAC8, PLAC9, PLAG1, PLAGL1, PLAGL2, PLAT, PLAU, PLAUR, PLB1, PLBD1, PLBD2,
PLCB1, PLCB2, PLCB3, PLCB4, PLCD1, PLCD3, PLCD4, PLCE1, PLCG1, PLCG2, PLCH1, PLCH2, PLCL1, PLCL2, PLCXD1, PLCXD2, PLCXD3, PLD1, PLD2, PLD3, PLD5, PLD6, PLEC, PLEK, PLEK2,
PLEKHA1, PLEKHA2, PLEKHA3, PLEKHA4, PLEKHA5, PLEKHA6, PLEKHA7, PLEKHA8, PLEKHB1, PLEKHB2, PLEKHD1, PLEKHF1, PLEKHF2, PLEKHG1, PLEKHG2, PLEKHG3, PLEKHG4, PLEKHG4B, PLEKHG5, PLEKHG6, PLEKHG7, PLEKHH1, PLEKHH2, PLEKHH3, PLEKHJ1,
PLEKHM1, PLEKHM2, PLEKHM3, PLEKHO1, PLEKHO2, PLG, PLGLB1, PLGRKT, PLIN1, PLIN2, PLIN3, PLIN4, PLIN5, PLK1, PLK2, PLK3, PLK4, PLLP, PLOD1, PLOD2, PLOD3, PLP2, PLPBP, PLPP1, PLPP2,
PLPP3, PLPP4, PLPP5, PLPP6, PLPP7, PLPPR1, PLPPR2, PLPPR3, PLPPR5, PLRG1, PLS1, PLS3, PLSCR1, PLSCR2, PLSCR3, PLSCR4, PLSCR5, PLTP, PLVAP, PLXDC1, PLXDC2, PLXNA2, PLXNA3, PLXNA4, PLXNB1,
PLXNB2, PLXNB3, PLXNC1, PLXND1, PM20D1, PM20D2, PMAIP1, PMEL, PMEPA1, PMF1, PMFBP1, PMIS2, PML, PMM1, PMM2, PMP22, PMPCA, PMPCB, PMS1, PMS2, PMVK, PNCK, PNISR, PNKD, PNKP,
PNMA1, PNMA2, PNMA8A, PNMA8B, PNMA8C, PNMT, PNN, PNO1, PNOC, PNP, PNPLA1, PNPLA2, PNPLA3, PNPLA4, PNPLA5, PNPLA6, PNPLA7, PNPLA8, PNPO, PNPT1, PNRC1, PNRC2, POC1A, POC1B, POC1B-GALNT4,
POC5, PODN, PODNL1, PODXL, PODXL2, POFUT1, POFUT2, POFUT3, POFUT4, POGK, POGLUT1, POGLUT2, POGLUT3, POGZ, POLA1, POLA2, POLB, POLD1, POLD2, POLD3, POLD4, POLDIP2, POLDIP3, POLE, POLE2,
POLE3, POLE4, POLG, POLG2, POLH, POLI, POLK, POLL, POLM, POLN, POLQ, POLR1A, POLR1B, POLR1C, POLR1D, POLR1E, POLR1F, POLR1G, POLR1H, POLR2A, POLR2B, POLR2C, POLR2D, POLR2E, POLR2F,
POLR2G, POLR2H, POLR2I, POLR2J, POLR2J3, POLR2K, POLR2L, POLR2M, POLR3A, POLR3B, POLR3C, POLR3D, POLR3E, POLR3F, POLR3G, POLR3GL, POLR3H, POLR3K, POLRMT, POM121, POM121C, POM121L2, POMGNT1, POMGNT2, POMK,
POMP, POMT1, POMT2, POMZP3, PON1, PON2, PON3, POP1, POP4, POP5, POP7, POPDC1, POPDC2, POPDC3, POR, PORCN, POSTN, POT1, POTEH, POU2AF1, POU2AF3, POU2F1, POU2F2, POU2F3, POU3F1,
POU3F2, POU3F3, POU4F1, POU4F2, POU4F3, POU6F1, POU6F2, PPA1, PPA2, PPAN, PPARA, PPARD, PPARG, PPARGC1A, PPARGC1B, PPAT, PPCDC, PPCS, PPDPF, PPEF1, PPFIA1, PPFIA2, PPFIA3, PPFIA4, PPFIBP1,
PPFIBP2, PPHLN1, PPIA, PPIB, PPIC, PPID, PPIE, PPIF, PPIG, PPIH, PPIL1, PPIL2, PPIL3, PPIL4, PPIL6, PPIP5K2, PPL, PPM1A, PPM1B, PPM1D, PPM1E, PPM1F, PPM1G, PPM1H, PPM1J,
PPM1K, PPM1L, PPM1M, PPM1N, PPME1, PPOX, PPP1CA, PPP1CB, PPP1CC, PPP1R10, PPP1R11, PPP1R12A, PPP1R12B, PPP1R12C, PPP1R13B, PPP1R13L, PPP1R14A, PPP1R14B, PPP1R14C, PPP1R14D, PPP1R15A, PPP1R15B, PPP1R16A, PPP1R16B, PPP1R18,
PPP1R1A, PPP1R1B, PPP1R1C, PPP1R2, PPP1R21, PPP1R26, PPP1R27, PPP1R35, PPP1R37, PPP1R3B, PPP1R3C, PPP1R3D, PPP1R3E, PPP1R3F, PPP1R3G, PPP1R42, PPP1R7, PPP1R8, PPP1R9A, PPP1R9B, PPP2CA, PPP2CB, PPP2R1A, PPP2R1B, PPP2R2A,
PPP2R2C, PPP2R2D, PPP2R3A, PPP2R3B, PPP2R3C, PPP2R5A, PPP2R5B, PPP2R5C, PPP2R5D, PPP2R5E, PPP3CA, PPP3CB, PPP3CC, PPP3R1, PPP3R2, PPP4C, PPP4R1, PPP4R2, PPP4R3A, PPP4R3B, PPP4R4, PPP5C, PPP5D1P, PPP6C, PPP6R1,
PPP6R2, PPP6R3, PPRC1, PPT1, PPT2, PPTC7, PPWD1, PPY, PQBP1, PRAC1, PRAC2, PRADC1, PRAF2, PRAG1, PRAME, PRB2, PRC1, PRCC, PRCD, PRCP, PRDM1, PRDM10, PRDM11, PRDM15, PRDM16,
PRDM2, PRDM4, PRDM5, PRDM8, PRDM9, PRDX1, PRDX2, PRDX3, PRDX4, PRDX5, PRDX6, PREB, PRELID1, PRELID2, PRELID3A, PRELID3B, PREP, PREPL, PREX1, PREX2, PRG3, PRG4, PRH1, PRICKLE1, PRICKLE2,
PRICKLE3, PRICKLE4, PRIM1, PRIM2, PRIMA1, PRIMPOL, PRKAA1, PRKAA2, PRKAB1, PRKAB2, PRKACA, PRKACB, PRKAG1, PRKAG2, PRKAG3, PRKAR1A, PRKAR1B, PRKAR2A, PRKAR2B, PRKCA, PRKCB, PRKCD, PRKCE, PRKCG, PRKCH,
PRKCI, PRKCQ, PRKCSH, PRKCZ, PRKD1, PRKD2, PRKD3, PRKDC, PRKG2, PRKN, PRKRA, PRKRIP1, PRLH, PRLHR, PRLR, PRM2, PRMT1, PRMT2, PRMT2IP, PRMT3, PRMT5, PRMT6, PRMT7, PRMT8, PRMT9,
PRND, PRNP, PRNT, PROC, PROCA1, PROCR, PRODH2, PROK1, PROK2, PROKR1, PROM1, PRORP, PROS1, PROSER1, PROSER2, PROSER3, PROX1, PROZ, PRP4K, PRPF18, PRPF19, PRPF3, PRPF31, PRPF38A, PRPF38B,
PRPF39, PRPF4, PRPF40A, PRPF40B, PRPF6, PRPF8, PRPS1, PRPS2, PRPSAP1, PRPSAP2, PRR11, PRR12, PRR13, PRR14, PRR14L, PRR15, PRR15L, PRR16, PRR18, PRR19, PRR22, PRR25, PRR29, PRR3, PRR34,
PRR35, PRR36, PRR4, PRR5, PRR5-ARHGAP8, PRR5L, PRR7, PRR9, PRRC1, PRRC2A, PRRC2B, PRRC2C, PRRG1, PRRG2, PRRG3, PRRG4, PRRT1, PRRT1B, PRRT2, PRRT3, PRRT4, PRRX1, PRRX2, PRSS12, PRSS16,
PRSS2, PRSS21, PRSS22, PRSS23, PRSS27, PRSS3, PRSS33, PRSS35, PRSS36, PRSS48, PRSS50, PRSS51, PRSS53, PRSS55, PRSS56, PRTFDC1, PRTG, PRTN3, PRUNE1, PRUNE2, PRXL2A, PRXL2B, PRXL2C, PSAP, PSAT1,
PSCA, PSD, PSD2, PSD3, PSD4, PSEN1, PSEN2, PSENEN, PSG4, PSIP1, PSKH1, PSKH2, PSMA1, PSMA2, PSMA3, PSMA4, PSMA5, PSMA6, PSMA7, PSMB1, PSMB10, PSMB2, PSMB3, PSMB4, PSMB5,
PSMB6, PSMB7, PSMB8, PSMB9, PSMC1, PSMC2, PSMC3, PSMC3IP, PSMC4, PSMC5, PSMC6, PSMD1, PSMD10, PSMD11, PSMD12, PSMD13, PSMD14, PSMD2, PSMD3, PSMD4, PSMD5, PSMD6, PSMD7, PSMD8, PSMD9,
PSME1, PSME2, PSME3, PSME3IP1, PSME4, PSMF1, PSMG1, PSMG2, PSMG3, PSMG4, PSORS1C1, PSORS1C2, PSPC1, PSPH, PSPN, PSRC1, PSTK, PSTPIP1, PSTPIP2, PTAR1, PTBP1, PTBP2, PTBP3, PTCD1, PTCD2,
PTCD3, PTCH1, PTCH2, PTCHD1, PTCHD4, PTDSS1, PTDSS2, PTEN, PTER, PTGDR2, PTGDS, PTGER1, PTGER2, PTGER3, PTGER4, PTGES, PTGES2, PTGES3, PTGES3L, PTGFR, PTGFRN, PTGIR, PTGIS, PTGR1, PTGR2,
PTGR3, PTGS1, PTGS2, PTH1R, PTH2R, PTHLH, PTK2, PTK2B, PTK6, PTK7, PTMA, PTMS, PTOV1, PTP4A1, PTP4A2, PTP4A3, PTPA, PTPDC1, PTPMT1, PTPN1, PTPN11, PTPN12, PTPN13, PTPN14, PTPN18,
PTPN2, PTPN20, PTPN21, PTPN22, PTPN23, PTPN3, PTPN4, PTPN5, PTPN6, PTPN7, PTPN9, PTPRA, PTPRB, PTPRCAP, PTPRD, PTPRE, PTPRF, PTPRG, PTPRH, PTPRJ, PTPRK, PTPRM, PTPRN, PTPRN2, PTPRO,
PTPRQ, PTPRR, PTPRS, PTPRT, PTPRU, PTPRZ1, PTRH1, PTRH2, PTRHD1, PTS, PTTG1, PTTG1IP, PTX3, PUDP, PUF60, PUM1, PUM2, PUM3, PURA, PURB, PURG, PUS1, PUS10, PUS3, PUS7,
PUS7L, PUSL1, PVR, PWP1, PWWP2A, PWWP2B, PWWP3A, PWWP3B, PXDC1, PXDN, PXDNL, PXK, PXMP2, PXMP4, PXN, PXT1, PXYLP1, PYCARD, PYCR1, PYCR2, PYCR3, PYGB, PYGL, PYGM, PYGO1,
PYGO2, PYM1, PYROXD1, PYROXD2, PYURF, PYY, QARS1, QDPR, QKI, QNG1, QPCT, QPCTL, QPRT, QRFP, QRICH1, QRSL1, QSER1, QSOX1, QSOX2, QTGAL, QTMAN, QTRT1, QTRT2, R3HCC1, R3HCC1L,
R3HDM1, R3HDM2, R3HDM4, RAB10, RAB11A, RAB11B, RAB11FIP1, RAB11FIP2, RAB11FIP3, RAB11FIP4, RAB11FIP5, RAB12, RAB13, RAB14, RAB15, RAB17, RAB18, RAB1A, RAB1B, RAB20, RAB21, RAB22A, RAB23, RAB24, RAB26,
RAB27A, RAB27B, RAB28, RAB29, RAB2A, RAB2B, RAB30, RAB31, RAB32, RAB33A, RAB33B, RAB34, RAB35, RAB36, RAB37, RAB39A, RAB39B, RAB3A, RAB3B, RAB3C, RAB3D, RAB3GAP1, RAB3GAP2, RAB3IL1, RAB3IP,
RAB40A, RAB40B, RAB40C, RAB41, RAB42, RAB43, RAB44, RAB4A, RAB4B, RAB5A, RAB5B, RAB5C, RAB5IF, RAB6A, RAB6B, RAB6D, RAB7A, RAB8A, RAB8B, RAB9A, RAB9B, RABAC1, RABEP1, RABEP2, RABEPK,
RABGAP1, RABGAP1L, RABGEF1, RABGGTA, RABGGTB, RABIF, RABL2A, RABL2B, RABL3, RABL6, RAC1, RAC2, RAC3, RACGAP1, RACK1, RAD1, RAD17, RAD18, RAD21, RAD21L1, RAD23A, RAD23B, RAD50, RAD51, RAD51AP1,
RAD51AP2, RAD51B, RAD51C, RAD51D, RAD52, RAD54B, RAD54L, RAD54L2, RAD9A, RAD9B, RADIL, RADX, RAE1, RAET1E, RAET1G, RAET1L, RAF1, RAG1, RAG2, RAI1, RAI14, RAI2, RALA, RALB, RALBP1,
RALGAPA1, RALGAPA2, RALGAPB, RALGDS, RALGPS1, RALGPS2, RALY, RALYL, RAMAC, RAMP1, RAMP2, RAN, RANBP1, RANBP10, RANBP17, RANBP2, RANBP3, RANBP6, RANBP9, RANGAP1, RANGRF, RAP1A, RAP1B, RAP1GAP, RAP1GAP2,
RAP1GDS1, RAP2A, RAP2B, RAP2C, RAPGEF1, RAPGEF2, RAPGEF3, RAPGEF4, RAPGEF5, RAPGEF6, RAPGEFL1, RAPH1, RAPSN, RARA, RARB, RARG, RARRES1, RARS1, RARS2, RASA1, RASA2, RASA3, RASAL1, RASAL2, RASD1,
RASD2, RASEF, RASGEF1B, RASGEF1C, RASGRF1, RASGRF2, RASGRP1, RASGRP2, RASGRP3, RASGRP4, RASIP1, RASL10B, RASL11A, RASL11B, RASL12, RASSF1, RASSF10, RASSF2, RASSF3, RASSF4, RASSF5, RASSF7, RASSF8, RASSF9, RAVER1,
RAVER2, RB1, RB1CC1, RBAK, RBAK-RBAKDN, RBBP4, RBBP5, RBBP6, RBBP7, RBBP8, RBBP8NL, RBBP9, RBCK1, RBFA, RBFOX1, RBFOX2, RBFOX3, RBIS, RBKS, RBL1, RBL2, RBM10, RBM11, RBM12, RBM12B,
RBM14, RBM15, RBM15B, RBM17, RBM18, RBM19, RBM20, RBM22, RBM23, RBM24, RBM25, RBM26, RBM27, RBM28, RBM3, RBM33, RBM34, RBM38, RBM39, RBM4, RBM41, RBM42, RBM43, RBM45, RBM46,
RBM47, RBM48, RBM4B, RBM5, RBM6, RBM7, RBM8A, RBMS1, RBMS2, RBMS3, RBMX, RBMX2, RBMXL1, RBP1, RBP2, RBP4, RBP5, RBP7, RBPJ, RBPJL, RBPMS, RBPMS2, RBSN, RBX1, RC3H1,
RC3H2, RCAN1, RCAN2, RCAN3, RCBTB1, RCBTB2, RCC1, RCC1L, RCC2, RCCD1, RCE1, RCHY1, RCL1, RCN1, RCN2, RCN3, RCOR1, RCOR2, RCOR3, RCSD1, RDH10, RDH11, RDH13, RDH14, RDH5,
RDH8, RDM1, RDX, REC8, RECQL, RECQL4, RECQL5, REDIC1, REEP2, REEP3, REEP4, REEP5, REEP6, REG4, REL, RELA, RELB, RELCH, RELL1, RELL2, RELN, RELT, REM1, REM2, REPIN1,
REPS1, REPS2, RER1, RERE, RERG, RERGL, RESF1, RESP18, REST, RET, RETREG1, RETREG2, RETREG3, RETSAT, REV1, REV3L, REX1BD, REXO1, REXO2, REXO4, REXO5, RFC1, RFC2, RFC3, RFC4,
RFC5, RFESD, RFFL, RFK, RFLNA, RFNG, RFPL2, RFPL4B, RFT1, RFTN1, RFWD3, RFX1, RFX2, RFX3, RFX4, RFX5, RFX7, RFX8, RFXANK, RFXAP, RGCC, RGL1, RGL2, RGL4, RGMA,
RGMB, RGN, RGP1, RGPD8, RGR, RGS1, RGS10, RGS12, RGS14, RGS16, RGS17, RGS18, RGS19, RGS2, RGS20, RGS22, RGS3, RGS4, RGS5, RGS6, RGS7, RGS7BP, RGS8, RGS9, RGS9BP,
RGSL1, RHAG, RHBDD1, RHBDD2, RHBDD3, RHBDF1, RHBDF2, RHBDL1, RHBDL3, RHBG, RHCE, RHCG, RHEB, RHEBL1, RHEX, RHNO1, RHOA, RHOB, RHOBTB1, RHOBTB2, RHOBTB3, RHOC, RHOD, RHOF, RHOG,
RHOH, RHOJ, RHOQ, RHOT1, RHOT2, RHOU, RHOV, RHPN1, RHPN2, RIBC1, RIBC2, RIC1, RIC3, RIC8A, RIC8B, RICTOR, RIDA, RIF1, RIGI, RIIAD1, RILP, RILPL1, RILPL2, RIMBP2, RIMKLA,
RIMKLB, RIMOC1, RIMS1, RIMS2, RIMS3, RIMS4, RIN1, RIN2, RIN3, RING1, RINL, RINT1, RIOK1, RIOK2, RIOK3, RIOX1, RIOX2, RIPK1, RIPK2, RIPK4, RIPOR1, RIPOR2, RIPOR3, RIPPLY2, RIT1,
RITA1, RLF, RLIG1, RLIM, RLN3, RMC1, RMDN1, RMDN2, RMDN3, RMI1, RMI2, RMND1, RMND5A, RMND5B, RMP64, RNASE11, RNASE13, RNASE4, RNASE6, RNASE7, RNASE8, RNASEH1, RNASEH2A, RNASEH2B, RNASEH2C,
RNASEK, RNASEK-C17orf49, RNASEL, RNASET2, RND1, RND2, RND3, RNF10, RNF103, RNF11, RNF111, RNF112, RNF113A, RNF114, RNF115, RNF121, RNF122, RNF123, RNF125, RNF126, RNF128, RNF13, RNF130, RNF135, RNF138,
RNF139, RNF14, RNF141, RNF144A, RNF144B, RNF145, RNF146, RNF149, RNF150, RNF151, RNF152, RNF157, RNF166, RNF167, RNF168, RNF169, RNF170, RNF175, RNF180, RNF181, RNF182, RNF185, RNF187, RNF19A, RNF19B,
RNF2, RNF20, RNF207, RNF208, RNF212, RNF212B, RNF213, RNF214, RNF215, RNF216, RNF217, RNF220, RNF222, RNF223, RNF224, RNF225, RNF227, RNF24, RNF25, RNF26, RNF31, RNF32, RNF34, RNF38, RNF39,
RNF4, RNF40, RNF41, RNF43, RNF44, RNF5, RNF6, RNF7, RNF8, RNFT1, RNFT2, RNGTT, RNH1, RNLS, RNMT, RNPC3, RNPEP, RNPEPL1, RNPS1, RO60, ROBO1, ROBO2, ROBO3, ROBO4, ROCK1,
ROCK2, ROGDI, ROM1, ROMO1, ROPN1L, ROR1, ROR2, RORA, RORB, RORC, RP1, RP2, RP9, RPA1, RPA2, RPA3, RPAIN, RPAP1, RPAP2, RPAP3, RPE, RPEL1, RPF1, RPF2, RPGR,
RPGRIP1, RPGRIP1L, RPH3A, RPH3AL, RPIA, RPL10, RPL10A, RPL11, RPL12, RPL13, RPL13A, RPL14, RPL15, RPL17, RPL17-C18orf32, RPL18, RPL18A, RPL19, RPL21, RPL22, RPL22L1, RPL23, RPL23A, RPL24, RPL26,
RPL26L1, RPL27, RPL27A, RPL28, RPL29, RPL3, RPL30, RPL31, RPL32, RPL34, RPL35, RPL35A, RPL36, RPL36A, RPL36A-HNRNPH2, RPL36AL, RPL37, RPL37A, RPL38, RPL39, RPL39L, RPL3L, RPL4, RPL41, RPL5,
RPL6, RPL7, RPL7A, RPL7L1, RPL8, RPL9, RPLP0, RPLP1, RPLP2, RPN1, RPN2, RPP14, RPP21, RPP25, RPP25L, RPP30, RPP38, RPP40, RPRD1A, RPRD1B, RPRD2, RPRM, RPRML, RPS10, RPS10-NUDT3,
RPS11, RPS12, RPS13, RPS14, RPS15, RPS15A, RPS16, RPS17, RPS18, RPS19, RPS19BP1, RPS2, RPS20, RPS21, RPS23, RPS24, RPS25, RPS26, RPS27, RPS27A, RPS27L, RPS28, RPS29, RPS3, RPS3A,
RPS4X, RPS4Y1, RPS5, RPS6, RPS6KA1, RPS6KA2, RPS6KA3, RPS6KA4, RPS6KA5, RPS6KA6, RPS6KB1, RPS6KB2, RPS6KC1, RPS6KL1, RPS7, RPS8, RPS9, RPSA, RPTOR, RPUSD1, RPUSD2, RPUSD3, RPUSD4, RRAD, RRAGA,
RRAGB, RRAGC, RRAGD, RRAS, RRAS2, RRBP1, RREB1, RRH, RRM1, RRM2, RRM2B, RRN3, RRP1, RRP12, RRP15, RRP1B, RRP36, RRP7A, RRP8, RRP9, RRS1, RSAD1, RSAD2, RSBN1, RSBN1L,
RSF1, RSL1D1, RSL24D1, RSPH1, RSPH14, RSPH3, RSPH4A, RSPH6A, RSPO2, RSPO3, RSPO4, RSPRY1, RSRC1, RSRC2, RSRP1, RSU1, RTBDN, RTCA, RTCB, RTEL1, RTEL1-TNFRSF6B, RTF1, RTF2, RTKN, RTKN2,
RTL10, RTL5, RTL6, RTL8A, RTL8B, RTL8C, RTL9, RTN1, RTN2, RTN3, RTN4, RTN4IP1, RTN4R, RTN4RL1, RTN4RL2, RTP1, RTP3, RTP5, RTRAF, RTTN, RUBCN, RUBCNL, RUFY1, RUFY2, RUFY3,
RUFY4, RUMY1, RUMY2, RUNDC1, RUNDC3A, RUNDC3B, RUNX1, RUNX1T1, RUNX2, RUNX3, RUSC1, RUSC2, RUSF1, RUVBL1, RUVBL2, RWDD1, RWDD2A, RWDD2B, RWDD3, RWDD4, RXFP1, RXFP3, RXFP4, RXRA, RXRB,
RXYLT1, RYBP, RYK, RYR1, RYR2, RYR3, S100A1, S100A10, S100A11, S100A13, S100A14, S100A16, S100A2, S100A3, S100A4, S100A5, S100A6, S100A7, S100A7P3, S100A8, S100A9, S100B, S100P, S100PBP, S100Z,
S1PR1, S1PR2, S1PR3, S1PR5, SAA4, SAAL1, SAC3D1, SACK1A, SACK1B, SACK1D, SACK1E, SACK1F, SACK1G, SACK1H, SACM1L, SACS, SAE1, SAFB, SAFB2, SAG, SALL1, SALL2, SALL3, SALL4, SAMD10,
SAMD11, SAMD12, SAMD13, SAMD14, SAMD15, SAMD3, SAMD4A, SAMD4B, SAMD5, SAMD8, SAMD9, SAMHD1, SAMM50, SAMSN1, SAMTOR, SANBR, SAP130, SAP18, SAP30, SAP30BP, SAP30L, SAPCD1, SAPCD2, SAR1A, SAR1B,
SARAF, SARDH, SARM1, SARNP, SARS1, SARS2, SART1, SART3, SASH1, SASS6, SAT1, SAT2, SATB1, SATB2, SATL1, SAV1, SAXO1, SAXO2, SAXO4, SAXO5, SAXO6, SAYSD1, SBDS, SBF1, SBF2,
SBK1, SBK2, SBK3, SBNO1, SBNO2, SC5D, SCAF1, SCAF11, SCAF4, SCAF8, SCAI, SCAMP1, SCAMP2, SCAMP3, SCAMP4, SCAMP5, SCAND1, SCAND3, SCAP, SCAPER, SCARA3, SCARA5, SCARB1, SCARB2, SCARF1,
SCARF2, SCCPDH, SCD, SCD5, SCFD1, SCFD2, SCG2, SCG3, SCG5, SCGB1C1, SCGB1D2, SCGB1D4, SCGB2A1, SCGB2B2, SCGB3A2, SCGN, SCHIP1, SCIMP, SCLT1, SCLY, SCMH1, SCML1, SCML2, SCML4, SCN1A,
SCN1B, SCN2A, SCN3A, SCN3B, SCN4A, SCN4B, SCN5A, SCN7A, SCN8A, SCN9A, SCNM1, SCNN1A, SCNN1G, SCO1, SCO2, SCOC, SCP2, SCPEP1, SCRIB, SCRN1, SCRN2, SCRN3, SCRT1, SCRT2, SCT,
SCTR, SCUBE1, SCUBE2, SCUBE3, SCX, SCYGR1, SCYL1, SCYL2, SCYL3, SDAD1, SDC1, SDC2, SDC3, SDC4, SDCBP, SDCBP2, SDCCAG8, SDE2, SDF2, SDF2L1, SDF4, SDHA, SDHAF1, SDHAF2, SDHAF3,
SDHAF4, SDHB, SDHC, SDHD, SDK1, SDK2, SDR39U1, SDR42E1, SDS, SDSL, SEC11A, SEC11C, SEC13, SEC14L1, SEC14L2, SEC14L4, SEC14L5, SEC16A, SEC16B, SEC22A, SEC22B, SEC22C, SEC23A, SEC23B, SEC23IP,
SEC24A, SEC24B, SEC24C, SEC24D, SEC31A, SEC31B, SEC61A1, SEC61A2, SEC61B, SEC61G, SEC62, SEC63, SECISBP2, SECISBP2L, SECTM1, SEH1L, SEL1L, SEL1L2, SEL1L3, SELENBP1, SELENOF, SELENOH, SELENOI, SELENOK, SELENOM,
SELENON, SELENOO, SELENOP, SELENOS, SELENOT, SELENOV, SELENOW, SELL, SELPLG, SEM1, SEMA3A, SEMA3B, SEMA3C, SEMA3D, SEMA3E, SEMA3F, SEMA3G, SEMA4A, SEMA4B, SEMA4C, SEMA4D, SEMA4F, SEMA4G, SEMA5B, SEMA6A,
SEMA6B, SEMA6C, SEMA6D, SEMA7A, SENP1, SENP2, SENP3, SENP3-EIF4A1, SENP5, SENP6, SENP7, SENP8, SEPHS1, SEPHS2, SEPSECS, SEPTIN1, SEPTIN10, SEPTIN11, SEPTIN12, SEPTIN2, SEPTIN3, SEPTIN4, SEPTIN5, SEPTIN6, SEPTIN7,
SEPTIN8, SEPTIN9, SERAC1, SERBP1, SERF2, SERGEF, SERHL2, SERINC1, SERINC2, SERINC3, SERINC4, SERINC5, SERP1, SERP2, SERPINA1, SERPINA10, SERPINA11, SERPINA3, SERPINA4, SERPINA5, SERPINB1, SERPINB10, SERPINB2, SERPINB5, SERPINB6,
SERPINB8, SERPINB9, SERPINC1, SERPIND1, SERPINE1, SERPINE2, SERPINF1, SERPINF2, SERPINH1, SERPINI1, SERTAD1, SERTAD2, SERTAD3, SERTAD4, SERTM2, SESN1, SESN2, SESN3, SESTD1, SET, SETBP1, SETD1A, SETD1B, SETD2, SETD3,
SETD4, SETD5, SETD6, SETD7, SETD9, SETDB1, SETDB2, SETMAR, SETX, SEZ6, SEZ6L, SEZ6L2, SF1, SF3A1, SF3A2, SF3A3, SF3B1, SF3B2, SF3B3, SF3B4, SF3B5, SF3B6, SFI1, SFMBT1, SFMBT2,
SFN, SFPQ, SFR1, SFRP1, SFRP2, SFRP4, SFRP5, SFSWAP, SFT2D1, SFT2D2, SFT2D3, SFTA2, SFTPA1, SFTPA2, SFTPC, SFXN1, SFXN2, SFXN3, SFXN4, SFXN5, SGCB, SGCE, SGCZ, SGF29, SGIP1,
SGK1, SGK2, SGK3, SGMS1, SGMS2, SGO1, SGO2, SGPL1, SGPP1, SGSH, SGSM1, SGSM2, SGSM3, SGTA, SGTB, SH2B1, SH2B2, SH2B3, SH2D2A, SH2D3A, SH2D3C, SH2D4A, SH2D4B, SH2D5, SH2D6,
SH2D7, SH3BGR, SH3BGRL, SH3BGRL2, SH3BGRL3, SH3BP1, SH3BP2, SH3BP4, SH3BP5, SH3BP5L, SH3D19, SH3GL1, SH3GL2, SH3GL3, SH3GLB1, SH3GLB2, SH3KBP1, SH3PXD2A, SH3PXD2B, SH3RF1, SH3RF2, SH3RF3, SH3TC1, SH3TC2, SH3YL1,
SHANK1, SHANK2, SHARPIN, SHB, SHBG, SHC1, SHC2, SHC3, SHC4, SHCBP1, SHD, SHF, SHFL, SHH, SHISA2, SHISA3, SHISA4, SHISA5, SHISA6, SHISA7, SHISA9, SHISAL2A, SHISAL2B, SHKBP1, SHLD1,
SHLD2, SHLD3, SHMT1, SHMT2, SHOC1, SHOC2, SHOX2, SHPK, SHPRH, SHQ1, SHROOM1, SHROOM2, SHROOM3, SHROOM4, SHTN1, SIAE, SIAH1, SIAH2, SIDT1, SIDT2, SIGIRR, SIGLEC10, SIGLEC15, SIGLEC6, SIGLEC7,
SIGLECL1, SIGMAR1, SIK2, SIK3, SIKE1, SIL1, SIM1, SIM2, SIN3A, SIN3B, SINHCAF, SIPA1, SIPA1L1, SIPA1L3, SIRAL1, SIRAL2, SIRPA, SIRT1, SIRT2, SIRT3, SIRT4, SIRT5, SIRT6, SIRT7, SIVA1,
SIX1, SIX2, SIX3, SIX4, SIX5, SIX6, SKA1, SKA2, SKA3, SKAP1, SKAP2, SKI, SKIC2, SKIC3, SKIC8, SKIDA1, SKIL, SKOR1, SKOR2, SKP1, SKP2, SLA, SLA2, SLAIN1, SLAIN2,
SLAMF1, SLAMF6, SLAMF7, SLAMF8, SLBP, SLC10A2, SLC10A3, SLC10A4, SLC10A7, SLC11A2, SLC12A1, SLC12A2, SLC12A3, SLC12A4, SLC12A5, SLC12A6, SLC12A7, SLC12A8, SLC12A9, SLC13A2, SLC13A3, SLC13A4, SLC13A5, SLC14A1, SLC14A2,
SLC15A3, SLC15A4, SLC16A1, SLC16A10, SLC16A11, SLC16A13, SLC16A14, SLC16A2, SLC16A3, SLC16A5, SLC16A6, SLC16A7, SLC16A9, SLC17A1, SLC17A2, SLC17A3, SLC17A5, SLC17A6, SLC17A7, SLC17A9, SLC18A1, SLC18A3, SLC18B1, SLC19A1, SLC19A2,
SLC19A3, SLC1A1, SLC1A2, SLC1A3, SLC1A4, SLC1A5, SLC1A6, SLC20A1, SLC20A2, SLC22A1, SLC22A10, SLC22A11, SLC22A13, SLC22A14, SLC22A15, SLC22A17, SLC22A2, SLC22A23, SLC22A3, SLC22A31, SLC22A4, SLC22A5, SLC22A7, SLC22A8, SLC22A9,
SLC23A1, SLC23A2, SLC23A3, SLC24A1, SLC24A2, SLC24A3, SLC25A1, SLC25A10, SLC25A11, SLC25A12, SLC25A13, SLC25A14, SLC25A15, SLC25A16, SLC25A17, SLC25A18, SLC25A19, SLC25A20, SLC25A21, SLC25A22, SLC25A23, SLC25A24, SLC25A25, SLC25A26, SLC25A27,
SLC25A28, SLC25A29, SLC25A3, SLC25A30, SLC25A32, SLC25A33, SLC25A34, SLC25A35, SLC25A36, SLC25A37, SLC25A38, SLC25A39, SLC25A4, SLC25A40, SLC25A42, SLC25A44, SLC25A45, SLC25A46, SLC25A47, SLC25A48, SLC25A5, SLC25A51, SLC25A53, SLC25A6, SLC26A1,
SLC26A10P, SLC26A11, SLC26A2, SLC26A4, SLC26A5, SLC26A6, SLC26A8, SLC27A1, SLC27A2, SLC27A3, SLC27A4, SLC27A5, SLC27A6, SLC28A1, SLC29A1, SLC29A2, SLC29A3, SLC2A1, SLC2A10, SLC2A11, SLC2A12, SLC2A13, SLC2A14, SLC2A2, SLC2A3,
SLC2A4, SLC2A4RG, SLC2A5, SLC2A6, SLC2A8, SLC2A9, SLC30A1, SLC30A10, SLC30A3, SLC30A4, SLC30A5, SLC30A6, SLC30A7, SLC30A9, SLC31A1, SLC31A2, SLC32A1, SLC33A1, SLC33A2, SLC34A1, SLC34A2, SLC34A3, SLC35A1, SLC35A2, SLC35A3,
SLC35A4, SLC35A5, SLC35B1, SLC35B2, SLC35B3, SLC35B4, SLC35C1, SLC35D1, SLC35D2, SLC35D3, SLC35D4, SLC35E1, SLC35E2A, SLC35E2B, SLC35E3, SLC35E4, SLC35F1, SLC35F2, SLC35F3, SLC35F4, SLC35F5, SLC35F6, SLC35G1, SLC35G2, SLC35G6,
SLC35H1, SLC36A1, SLC36A2, SLC36A4, SLC37A1, SLC37A2, SLC37A3, SLC38A1, SLC38A10, SLC38A11, SLC38A12, SLC38A2, SLC38A3, SLC38A4, SLC38A5, SLC38A6, SLC38A7, SLC38A8, SLC38A9, SLC39A1, SLC39A10, SLC39A11, SLC39A13, SLC39A14, SLC39A3,
SLC39A4, SLC39A5, SLC39A6, SLC39A7, SLC39A8, SLC39A9, SLC3A2, SLC40A1, SLC41A1, SLC41A2, SLC41A3, SLC43A1, SLC43A2, SLC43A3, SLC44A1, SLC44A2, SLC44A3, SLC44A4, SLC45A1, SLC45A3, SLC45A4, SLC46A1, SLC46A3, SLC47A1, SLC47A2,
SLC48A1, SLC49A4, SLC4A1, SLC4A10, SLC4A11, SLC4A1AP, SLC4A2, SLC4A3, SLC4A4, SLC4A5, SLC4A7, SLC4A8, SLC4A9, SLC50A1, SLC51A, SLC51B, SLC52A1, SLC52A2, SLC52A3, SLC5A1, SLC5A10, SLC5A11, SLC5A2, SLC5A3, SLC5A5,
SLC5A6, SLC5A9, SLC60A1, SLC60A2, SLC61A1, SLC66A1, SLC66A1LP, SLC66A2, SLC66A3, SLC67A1, SLC67A1-AS, SLC67A2, SLC68A1, SLC6A1, SLC6A12, SLC6A13, SLC6A14, SLC6A15, SLC6A17, SLC6A19, SLC6A2, SLC6A20, SLC6A3, SLC6A4, SLC6A5,
SLC6A6, SLC6A7, SLC6A8, SLC6A9, SLC71A1, SLC71A2, SLC71A3P, SLC75A1, SLC7A1, SLC7A10, SLC7A11, SLC7A14, SLC7A2, SLC7A3, SLC7A4, SLC7A5, SLC7A6, SLC7A6OS, SLC7A7, SLC7A8, SLC7A9, SLC8A2, SLC8A3, SLC8B1, SLC9A1,
SLC9A2, SLC9A4, SLC9A5, SLC9A6, SLC9A7, SLC9A8, SLC9B1, SLC9B2, SLC9D1, SLCO1B1, SLCO1C1, SLCO2A1, SLCO2B1, SLCO3A1, SLCO4A1, SLCO4C1, SLCO5A1, SLF1, SLF2, SLFN11, SLFN12, SLFN12L, SLFN13, SLFN14, SLFN5,
SLFNL1, SLIRP, SLIRP-OT1, SLIT1, SLIT2, SLIT3, SLITRK1, SLITRK3, SLITRK4, SLITRK5, SLITRK6, SLK, SLMAP, SLPI, SLTM, SLU7, SLURP2, SLX4, SLX4IP, SLX9, SMAD1, SMAD2, SMAD3, SMAD4, SMAD5,
SMAD6, SMAD7, SMAD9, SMAGP, SMAP1, SMAP2, SMARCA1, SMARCA2, SMARCA4, SMARCA5, SMARCAD1, SMARCAL1, SMARCB1, SMARCC1, SMARCC2, SMARCD1, SMARCD2, SMARCD3, SMARCE1, SMC1A, SMC1B, SMC2, SMC3, SMC4, SMC5,
SMC6, SMCHD1, SMCO1, SMCO2, SMCO3, SMCO4, SMCP, SMCR8, SMDT1, SMG1, SMG5, SMG6, SMG7, SMG8, SMG9, SMIM1, SMIM10, SMIM10L1, SMIM10L2A, SMIM10L2B, SMIM12, SMIM13, SMIM14, SMIM15, SMIM18,
SMIM19, SMIM20, SMIM22, SMIM24, SMIM26, SMIM29, SMIM30, SMIM32, SMIM35, SMIM36, SMIM39, SMIM41, SMIM5, SMIM7, SMIM8, SMKR1, SMLR1, SMN1, SMNDC1, SMO, SMOC1, SMOC2, SMOX, SMPD1, SMPD2,
SMPD3, SMPD4, SMPDL3A, SMPDL3B, SMS, SMTN, SMU1, SMUG1, SMURF1, SMURF2, SMYD1, SMYD2, SMYD3, SMYD4, SMYD5, SNAI1, SNAI2, SNAI3, SNAP23, SNAP25, SNAP29, SNAP47, SNAP91, SNAPC1, SNAPC2,
SNAPC3, SNAPC4, SNAPC5, SNAPIN, SNCA, SNCAIP, SNCB, SNCG, SND1, SNED1, SNF8, SNIP1, SNN, SNORC, SNPH, SNRK, SNRNP200, SNRNP25, SNRNP27, SNRNP35, SNRNP40, SNRNP48, SNRNP70, SNRPA, SNRPA1,
SNRPB, SNRPB2, SNRPC, SNRPD1, SNRPD2, SNRPD3, SNRPE, SNRPF, SNRPG, SNRPN, SNTA1, SNTB1, SNTB2, SNTG1, SNTG2, SNU13, SNUPN, SNURF, SNW1, SNX1, SNX10, SNX11, SNX12, SNX13, SNX14,
SNX15, SNX16, SNX17, SNX18, SNX19, SNX2, SNX20, SNX21, SNX22, SNX24, SNX25, SNX27, SNX29, SNX3, SNX30, SNX31, SNX32, SNX33, SNX4, SNX5, SNX6, SNX7, SNX8, SNX9, SOAT1,
SOAT2, SOBP, SOCS1, SOCS2, SOCS3, SOCS4, SOCS5, SOCS6, SOCS7, SOD1, SOD2, SOHLH2, SON, SORBS1, SORBS2, SORBS3, SORCS2, SORCS3, SORD, SORL1, SORT1, SOS1, SOS2, SOST, SOWAHA,
SOWAHB, SOWAHC, SOWAHD, SOX1, SOX11, SOX12, SOX13, SOX15, SOX18, SOX2, SOX21, SOX3, SOX5, SOX6, SOX7, SOX8, SOX9, SP1, SP100, SP110, SP140, SP140L, SP2, SP3, SP4,
SP5, SP6, SP7, SP8, SP9, SPA17, SPAAR, SPACA3, SPACA5, SPACA6, SPACA9, SPACDR, SPAG1, SPAG16, SPAG17, SPAG4, SPAG5, SPAG6, SPAG7, SPAG8, SPAG9, SPAM1, SPANXB1, SPARC, SPARCL1,
SPART, SPAST, SPATA1, SPATA12, SPATA13, SPATA16, SPATA17, SPATA2, SPATA20, SPATA24, SPATA2L, SPATA31H1, SPATA31J1, SPATA32, SPATA33, SPATA4, SPATA6, SPATA6L, SPATA7, SPATC1, SPATC1L, SPATS2, SPATS2L, SPC24, SPC25,
SPCS1, SPCS2, SPCS3, SPDEF, SPDL1, SPDYA, SPDYC, SPECC1, SPECC1L, SPEF1, SPEF2, SPEG, SPEN, SPESP1, SPG11, SPG21, SPG7, SPHK1, SPHK2, SPI1, SPIB, SPICE1, SPIDR, SPIN1, SPIN2B,
SPIN3, SPIN4, SPINDOC, SPINK4, SPINK7, SPINT1, SPINT2, SPINT3, SPINT4, SPIRE1, SPIRE2, SPMAP2L, SPMIP3, SPMIP4, SPMIP6, SPMIP8, SPN, SPNS1, SPNS2, SPNS3, SPO11, SPOCD1, SPOCK1, SPOCK2, SPOCK3,
SPON1, SPON2, SPOP, SPOPL, SPOUT1, SPP1, SPPL2A, SPPL2B, SPPL2C, SPPL3, SPR, SPRED1, SPRED2, SPRED3, SPRING, SPRR2A, SPRR2D, SPRTN, SPRY1, SPRY2, SPRY3, SPRY4, SPRYD3, SPRYD4, SPRYD7,
SPSB1, SPSB2, SPSB3, SPSB4, SPTA1, SPTAN1, SPTB, SPTBN1, SPTBN2, SPTBN4, SPTBN5, SPTLC1, SPTLC2, SPTSSA, SPTSSB, SPTY2D1, SQLE, SQSTM1, SRA1, SRARP, SRBD1, SRC, SRCAP, SRCIN1, SRD5A1
